Organism: Drosophila melanogaster
Source: FlyEnrichr library GO Molecular Function 2018
Set type: genes annotated to a Gene Ontology molecular function

Genes (13):
PGRP-LC, PGRP-SA, PGRP-SB2, PGRP-LB, PGRP-SC1a, PGRP-LE, PGRP-SC2, PGRP-SB1, PGRP-LA, PGRP-LD, PGRP-SD, PGRP-LF, PGRP-SC1b

Gene set: peptidoglycan receptor activity (GO:0016019)
